# exfoliation syndrome

Organism: Homo sapiens
Source: Rat Genome Database disease ontology annotations
Evidence codes: EXP inferred from experiment; IAGP association of genotype and phenotype; IEP expression pattern; ISO sequence orthology; ISS sequence or structural similarity

A phacogenic glaucoma that is characterized by open-angle glaucoma related to deposition of extracellular fibrillar material in anterior segment structures, which blocks aqueous fluid outflow, raises intraocular pressure, and leads to eventual optic nerve atrophy and visual field loss. Exfoliation syndrome has symptom progressive decreased vision, especially peripheral vision. Exfoliation syndrome is caused by age-related deposition of fibrillar material in anterior segment structures.

Genes annotated directly (19):
- LOXL1 (lysyl oxidase like 1): EXP from CTD PMID:25706626; IAGP from ClinVar; IAGP PMID:19373106; 8 more | susceptibility, IAGP from OMIM
- POMP (proteasome maturation protein): EXP from CTD PMID:28553957
- GSTT1 (glutathione S-transferase theta 1): IEP PMID:18055805 | susceptibility, IAGP PMID:21151336
- LTBP2 (latent transforming growth factor beta binding protein 2): IAGP from ClinVar PMID:23401661; IAGP from ClinVar PMID:28492532
- AGPAT1 (1-acylglycerol-3-phosphate O-acyltransferase 1): EXP from CTD PMID:28553957
- APOE (apolipoprotein E): susceptibility, IAGP PMID:15939044
- TLR4 (toll like receptor 4): susceptibility, IAGP PMID:22831837
- SOD2 (superoxide dismutase 2): IEP PMID:18055805; IEP PMID:23805041
- RBMS3 (RNA binding motif single stranded interacting protein 3): EXP from CTD PMID:28553957
- LYST (lysosomal trafficking regulator): ISS from MouseDO
- GSTM1 (glutathione S-transferase mu 1): susceptibility, IAGP PMID:18334963
- EDN1 (endothelin 1): IEP PMID:15031170
- ELN (elastin): IEP PMID:7777294
- PON1 (paraoxonase 1): IEP PMID:19628957
- CACNA1A (calcium voltage-gated channel subunit alpha1 A): EXP from CTD PMID:25706626
- CLU (clusterin): IAGP PMID:18806885; IAGP PMID:19182256; IAGP PMID:25057782; 1 more
- TLCD5 (TLC domain containing 5): EXP from CTD PMID:28553957
- STRA6 (signaling receptor and transporter of retinol STRA6): IEP PMID:30986821
- ACVR1 (activin A receptor type 1): disease progression, IAGP PMID:32641001

Shown not to apply (8):
- CLU : no association, IAGP PMID:19182256
- OPTN (optineurin): no association, IAGP PMID:16020311
- CAV1 (caveolin 1): no association, IAGP PMID:20835238
- GSTT1 : no association, IAGP PMID:16020292
- MMP1 (matrix metallopeptidase 1): no association, IAGP PMID:20808730
- GSTM1 : no association, IAGP PMID:16020292
- LOXL1 : no association, IAGP PMID:23288989
- MMP9 (matrix metallopeptidase 9): no association, IAGP PMID:20808730

Identifier: DOID:13641
Synonyms: exfoliation glaucoma; exfoliation syndromes; Exfoliative Syndrome; exfoliative syndromes; Glaucoma Capsulare; LOXL1-RELATED CONDITION
Parent terms: is a phacogenic glaucoma; is a syndrome; is a iris disease
